# skeletal muscle satellite cell migration

Organism: Macaca mulatta
Source: Gene Ontology annotations
Aspect: biological process
Evidence codes: ISS sequence or structural similarity

The orderly movement of a skeletal muscle satellite cell from one site to another. Migration of these cells is a key step in the process of growth and repair of skeletal muscle cells.

Genes annotated directly (2):
- RHOC (ras homolog family member C): involved in, ISS
- RHOA (ras homolog family member A): involved in, ISS

Identifier: GO:1902766
Parent terms: is a cell migration
